pentosyltransferase activity
Homo sapiens, Gene Ontology annotations

Catalysis of the transfer of a pentosyl group from one compound (donor) to another (acceptor).

Identifier: GO:0016763
Synonyms: transferase activity, transferring pentosyl groups
Parent terms: is a glycosyltransferase activity
Child terms with annotated genes: NAD+ poly-ADP-ribosyltransferase activity (23); amidophosphoribosyltransferase activity (1); nicotinate-nucleotide diphosphorylase (carboxylating) activity (1); orotate phosphoribosyltransferase activity (1); purine-nucleoside phosphorylase activity (3); tRNA-guanosine(34) queuine transglycosylase activity (2); pyrimidine-nucleoside phosphorylase activity (3); NAD+-dinitrogen-reductase ADP-D-ribosyltransferase activity (1); xylosyltransferase activity (12); nicotinamide phosphoribosyltransferase activity (1); purine phosphoribosyltransferase activity (2); NAD DNA ADP-ribosyltransferase activity (3); NAD+-protein mono-ADP-ribosyltransferase activity (23)
Aspect: molecular function
Evidence codes: IEA electronic annotation

Genes annotated directly: enables, IEA (6):
QPRT, PNP, TYMP, UPP1, UPP2, MTAP

Further genes annotated to more specific terms (45):
- PARP9 (poly(ADP-ribose) polymerase family member 9)
- POGLUT2 (protein O-glucosyltransferase 2)
- PARP3 (poly(ADP-ribose) polymerase family member 3)
- GXYLT1 (glucoside xylosyltransferase 1)
- PARP12 (poly(ADP-ribose) polymerase family member 12)
- SIRT6 (sirtuin 6)
- NAMPT (nicotinamide phosphoribosyltransferase)
- PARP6 (poly(ADP-ribose) polymerase family member 6)
- SIRT2 (sirtuin 2)
- PARP10 (poly(ADP-ribose) polymerase family member 10)
- UGT3A2 (UDP glycosyltransferase family 3 member A2)
- POGLUT1 (protein O-glucosyltransferase 1)
- QTRT2 (queuine tRNA-ribosyltransferase accessory subunit 2)
- LACC1 (laccase domain multifunctional purine nucleosidase 1)
- TNKS (tankyrase)
- PARP8 (poly(ADP-ribose) polymerase family member 8)
- PARP14 (poly(ADP-ribose) polymerase family member 14)
- PARP15 (poly(ADP-ribose) polymerase family member 15)
- PARP4 (poly(ADP-ribose) polymerase family member 4)
- XYLT1 (xylosyltransferase 1)
- RXYLT1 (ribitol xylosyltransferase 1)
- PARP11 (poly(ADP-ribose) polymerase family member 11)
- PPAT (phosphoribosyl pyrophosphate amidotransferase)
- ART3 (ADP-ribosyltransferase 3 (inactive))
- TIPARP (TCDD inducible poly(ADP-ribose) polymerase)
- ARF4 (ARF GTPase 4)
- ART5 (ADP-ribosyltransferase 5)
- XYLT2 (xylosyltransferase 2)
- POGLUT3 (protein O-glucosyltransferase 3)
- PARP2 (poly(ADP-ribose) polymerase 2)
- LARGE2 (LARGE xylosyl- and glucuronyltransferase 2)
- QTRT1 (queuine tRNA-ribosyltransferase catalytic subunit 1)
- ART1 (ADP-ribosyltransferase 1)
- PARP1 (poly(ADP-ribose) polymerase 1)
- XXYLT1 (xyloside xylosyltransferase 1)
- PARP16 (poly(ADP-ribose) polymerase family member 16)
- LARGE1 (LARGE xylosyl- and glucuronyltransferase 1)
- NEURL4 (neuralized E3 ubiquitin protein ligase 4)
- SIRT4 (sirtuin 4)
- ART4 (ADP-ribosyltransferase 4 (inactive) (Dombrock blood group))
- APRT (adenine phosphoribosyltransferase)
- UMPS (uridine monophosphate synthetase)
- GXYLT2 (glucoside xylosyltransferase 2)
- HPRT1 (hypoxanthine phosphoribosyltransferase 1)
- TNKS2 (tankyrase 2)
